microRNA set: GO0042462 eye photoreceptor cell development
Species: Homo sapiens
Database: miEAA, miRWalk GO mature

microRNAs (48):
hsa-miR-101-3p, hsa-miR-106a-5p, hsa-miR-106b-5p, hsa-miR-107, hsa-miR-10b-5p, hsa-miR-124-3p, hsa-miR-125a-5p, hsa-miR-126-3p, hsa-miR-133a-3p, hsa-miR-134-5p, hsa-miR-140-5p, hsa-miR-145-5p, hsa-miR-147a, hsa-miR-150-5p, hsa-miR-155-5p, hsa-miR-15a-5p, hsa-miR-15b-5p, hsa-miR-16-5p, hsa-miR-17-5p, hsa-miR-195-5p, hsa-miR-200b-3p, hsa-miR-200c-3p, hsa-miR-205-5p, hsa-miR-20a-5p, hsa-miR-20b-5p,
hsa-miR-21-5p, hsa-miR-26b-5p, hsa-miR-29b-3p, hsa-miR-29c-3p, hsa-miR-302d-3p, hsa-miR-330-3p, hsa-miR-335-5p, hsa-miR-34a-5p, hsa-miR-34b-3p, hsa-miR-34b-5p, hsa-miR-361-5p, hsa-miR-372-3p, hsa-miR-373-3p, hsa-miR-378a-3p, hsa-miR-383-5p, hsa-miR-424-5p, hsa-miR-503-5p, hsa-miR-504-5p, hsa-miR-505-5p, hsa-miR-520g-3p, hsa-miR-520h, hsa-miR-9-5p, hsa-miR-93-5p
